Gene list: LYN
Organism: Homo sapiens
Source: Harmonizome dataset Hub Proteins Protein-Protein Interactions
Set type: hub protein
Association: protein-hub protein associations from aggregated protein-protein interaction data
Measurement: association by data aggregation
LYN proto-oncogene, Src family tyrosine kinase. This gene encodes a tyrosine protein kinase, which maybe involved in the regulation of mast cell degranulation, and erythroid differentiation. Alternatively spliced transcript variants encoding different isoforms have been found for this gene. [provided by RefSeq, Jul 2011] (NCBI Entrez Gene Database, 4067)
Link: http://www.ncbi.nlm.nih.gov/gene/4067

Genes (182):
ABL1, ACTB, ADAM15, ANKRD54, ARAP3, ARFGAP2, ASAP1, ATXN2L, BANK1, BCAR1, BCR, BTK, CASP3, CASP7, CASP8, CASP9, CBL, CBLB, CBLC, CD19, CD22, CD24, CD24P4, CD33, CD36,
CD5, CD72, CD79A, CD79B, CDK1, CDK2, CDK4, CDKN1B, CEACAM1, CHST15, CLEC7A, CLEC9A, CREBBP, CRKL, CSF1R, CSF2RA, CSF2RB, CSF3R, CSK, CSNK2A1, CSNK2B, CTLA4, DAB1, DAPP1, DBNL,
DLG4, DOK1, DOK2, DOK3, EFS, EGFR, EPOR, ERBB2, EVL, FASLG, FCAR, FCER1G, FCGR2A, FCGR2B, FCGR2C, FLT4, FOLR1, FYB1, FYN, GAB2, GAB3, GCSAM, GP1BA, GP6, GRB10,
GRIA1, GRIA2, GRIA3, HCK, HCLS1, HNRNPK, IGH, IL2RB, IL7R, INPP5D, INSR, IRS1, ITPR1, JAK2, KHDRBS1, KIF23, KIT, KLF5, LAIR1, LAT2, LCP2, LILRB3, LIME1, LPXN, LYN,
MAP2, MAP3K3, MAP4K1, MAPK3, MATK, MET, MME, MPZL1, MS4A1, MS4A2, MUC1, NEDD9, NMT1, NPHS1, NTRK2, PAG1, PAK2, PDE4A, PDE4D, PDGFRB, PECAM1, PIK3CG, PILRB, PLAUR, PLCG1,
PLCG2, PPP1R15A, PPP1R8, PRAM1, PRKCA, PRKCB, PRKCD, PRKCG, PRKCQ, PRKDC, PTK2, PTK2B, PTK6, PTPN11, PTPN6, PTPRC, RAF1, RASA1, RBM12, RET, RGS16, RPL10, RPS6KB1, RPS6KB2, S100B,
SERPINE1, SH2B2, SH3KBP1, SHC1, SKAP1, SKAP2, SLAMF1, SLC4A1, SNCA, SPHK1, SPHK2, SRC, STAM2, STAT3, STAT5A, STOML2, SYK, TBC1D15, TEC, TEK, TOM1L1, TRAT1, TRIM69, TRIP10, TRPV4,
TUBA1A, TXK, TYK2, UBB, UNC119, WAS, ZAP70
